CCT complex (chaperonin containing TCP1 complex), testis specific
Homo sapiens, Harmonizome dataset CORUM Protein Complexes

Link: http://mips.helmholtz-muenchen.de/genre/proj/corum/complexdetails.html?id=3072
Set type: protein complex
Association: protein-protein complex associations from curated complexes
Measurement: association by literature curation

Genes (8):
CCT2 CCT3 CCT4 CCT5 CCT6B CCT7 CCT8 TCP1
